microspike
Rattus norvegicus, Gene Ontology annotations

A dynamic, actin-rich projection extending from the surface of a migrating animal cell.

Identifier: GO:0044393
Parent terms: is a plasma membrane bounded cell projection
Aspect: cellular component
Evidence codes: IDA direct assay; ISO sequence orthology; ISS sequence or structural similarity

Genes annotated directly (4):
- Ezr (ezrin): located in, IDA PMID:21753079
- Fscn1 (fascin actin-bundling protein 1): located in, ISS; ISO
- Prom2 (prominin 2): located in, IDA PMID:17109118
- Sdc3 (syndecan 3): located in, ISS; ISO
